SAC3D1
Homo sapiens, miEAA, miRTarBase mature

microRNAs (2):
- hsa-miR-423-3p
- hsa-miR-1-3p
